Set: Hip Dysplasia
Species: Homo sapiens
Database: Enrichr library DisGeNET
Set type: genes associated with a disease
Resource: https://www.disgenet.org

Genes (13):
- ACTD (Acetabular dysplasia)
- AP3B1 (adaptor related protein complex 3 subunit beta 1)
- AP4B1 (adaptor related protein complex 4 subunit beta 1)
- COL2A1 (collagen type II alpha 1 chain)
- GUSB (glucuronidase beta)
- HOXC@ (homeobox C cluster)
- IL6 (interleukin 6)
- MYO18B (myosin XVIIIB)
- POLR1A (RNA polymerase I subunit A)
- SEMA4D (semaphorin 4D)
- TGFB1 (transforming growth factor beta 1)
- UFSP2 (UFM1 specific peptidase 2)
- VPS33A (VPS33A core subunit of CORVET and HOPS complexes)
